Organism: Homo sapiens
Source: Blood transcription modules (Li and others, 2014)

Genes (10):
C3AR1, FPR1, FPR2, LTB4R, P2RY2, PTAFR, PTGDR, PTGER2, PTH2R, S1PR3

Module: G protein coupled receptors cluster (M155)
